Organism: Homo sapiens
Source: Harmonizome dataset Pathway Commons Protein-Protein Interactions
Set type: interacting protein
Association: protein-protein associations from low-throughput or high-throughput protein-protein interaction data
Measurement: association by data aggregation

Genes (299):
ACVR1, AGO1, AGO3, ALYREF, ANP32A, ANP32B, ARNT, ASB15, BARD1, BCLAF1, BIRC3, BYSL, C1QBP, CAND2, CAPZA1, CAPZB, CCDC97, CDC37, CDC73, CHCHD2, CHERP, CIAO1, CIAO2B, CKMT1A, CMAS,
COP1, COPS5, CPSF4, CRTAP, CSNK2A1, CSNK2A2, CSNK2B, CTR9, CUL4A, CUL4B, DAP3, DCAF1, DCAF7, DDA1, DDB2, DDX1, DDX21, DDX3X, DDX42, DDX46, DDX5, DHX15, DHX57, DNAJC8, DPP7,
DSP, DTL, DYNLL1, EEF1A2, EIF3A, EIF3CL, EIF3E, EIF3F, EIF3H, EIF3I, EIF3M, EIF4EBP3, ERH, EWSR1, EZH2, FAF1, FAM151B, FNTA, GPATCH11, GPC4, GRWD1, GTF2I, GTF3C3, H1-2, H1-3,
H2AJ, H2BC15, H2BC21, H3C2, H4C6, HADHA, HADHB, HBA2, HDDC2, HEATR1, HEXA, HK1, HK2, HNRNPA1, HNRNPA2B1, HNRNPAB, HNRNPM, HNRNPU, HSPA1B, HSPA6, HSPA8, HTATSF1, IKBKG, IPO4, ITCH,
KDM1A, KMT2A, LEO1, MAMDC2, MCM6, MLH1, MRPL12, MRPL17, MRPS22, MRPS23, MRPS28, MRPS35, MYH10, MYL12A, NAP1L1, NASP, NPM1, NQO2, OBSL1, OTUB1, P3H1, PABPC1, PAF1, PDIA4, PEX2,
PGGT1B, PHF5A, PLAA, PLCG1, PLOD1, PLOD2, POC1B, POLDIP2, POLR2C, POLR2H, PPP1CA, PPP1CB, PPP1CC, PRPF19, PRPF8, PTPN11, PYGB, RACK1, RANBP6, RARS1, RBBP5, RBCK1, RBM17, RBM39, RIC8A,
RIPK3, RNF20, RNF31, RNF40, RPL10, RPL10A, RPL11, RPL14, RPL18, RPL18A, RPL22, RPL23, RPL23A, RPL24, RPL27, RPL27A, RPL28, RPL29, RPL30, RPL31, RPL32, RPL36, RPL4, RPL6, RPL7,
RPL8, RPLP0, RPLP2, RPS11, RPS12, RPS13, RPS14, RPS15A, RPS16, RPS19, RPS2, RPS20, RPS23, RPS25, RPS27L, RPS3, RPS4X, RPS5, RPS6, RPS8, RPS9, RPSA, RTCB, RTF1, RTRAF,
S100A8, SARNP, SART3, SERBP1, SET, SF3A1, SF3A2, SF3A3, SF3B1, SF3B2, SF3B3, SF3B4, SF3B5, SKIC2, SKIC3, SLC25A4, SLC30A7, SMAD6, SMURF1, SMURF2, SNRNP200, SNRNP40, SNRNP70, SNRPA1, SNRPB,
SNRPB2, SNRPD1, SNRPD2, SNRPD3, SNRPE, SNRPF, SNRPG, SNRPN, SUCLA2, SUMO2, SUPT4H1, TAB1, TANK, TCEA1, TCEAL1, TGFBR1, THRAP3, TICAM2, TMED1, TMED10, TMED2, TMED7, TMED9, TNRC6B, TRAF1,
TRAF2, TRAF3, TRAF6, TRIM11, TSLIG3A, TSR1, TTC33, TUBA1A, TUBB, TUBB4B, TYSND1, U2SURP, UBA1, UBA3, UBA52, UBB, UBC, UBE2A, UBE2B, UBE2K, UBE2O, UBR4, UBR5, UCHL5, UNC45A,
USH1C, USP11, USP15, USP34, USP7, USP9X, WDR1, WDR26, WDR5, WDR5B, WDR76, WDR82, WWP1, WWP2, XRCC6, YBEY, YBX1, YBX3, YWHAB, YWHAE, YWHAG, YWHAQ, YWHAZ, ZRANB2

Set: WDR61
WD repeat domain 61. WDR61 is a subunit of the human PAF and SKI complexes, which function in transcriptional regulation and are involved in events downstream of RNA synthesis, such as RNA surveillance (Zhu et al., 2005 [PubMed 16024656]).[supplied by OMIM, Mar 2008] (NCBI Entrez Gene Database, 80349)
Link: http://www.ncbi.nlm.nih.gov/gene/80349
